# PMC8488223-Table 2.XLSX-Down E3330 Fold -2-Ensembl

Organism: Homo sapiens
Source: Enrichr library Rummagene signatures
Set type: gene sets mined from supplementary tables of open-access papers
Resource: https://rummagene.com/

Labelled down (900):
GDI1, METTL21A, AP1S1, ATP5IF1, POLRMT, OSBPL2, NSUN5, CHURC1-FNTB, RIPK1, ALG5, CDAN1, BICRA, MIER2, RPS28, ITGB1BP1, APOBEC3D, COASY, WDR55, SLC66A1, ZNF706, OSBPL5, TEAD3, TRMT2A, PES1, HEXIM1,
BBLN, ICAM1, RPL37A, RRP7BP, MTBP, MYL6B, RXRB, RPL21, DNAH1, RPL36A, UBAP1, MMAB, MECR, MRTFA, COX8A, ECE2, CYTH4, PASK, NDUFB9, MED8, GTF3C6, PCGF1, USP28, GGT2P, SUGP1,
MFSD12, EGLN2, RECK, RETSAT, NUP37, UAP1L1, JPT1, CD101, LAMTOR4, EEF1AKMT3, STYXL1, TAF7, PPRC1, ELP5, PFDN5, SLC26A11, IGFBP4, APOBEC3F, TIMM13, PYCARD, FASN, PRPF31, SLC19A1, TEP1, RNASEH1,
PRICKLE3, YRDC, TADA1, AIP, RPGR, SLC43A1, SPOUT1, MICOS10, ZNG1A, ACAP1, RPL39, SLC52A2, FERMT3, CCL2, FABP5, ZMYM3, SULT1A3, PARP6, PATZ1, NREP, PSMD9, SLC2A1, PI4K2A, CD151, S100A9,
RIOK1, FAM50A, RPS26P11, HPF1, NPL, LRP3, TPCN1, RPL36, NDUFB7, PRDX5, RNASE3, BTG1, NFATC1, FURIN, ERO1B, E2F4, COPS8, CCNQ, MYO19, PSMG2, ISG15, PSMG3, GRPEL1, TMEM182, FZD1,
TUBGCP6, RNF114, PRXL2B, USP47, ADGRA3, COPE, BCAS2, MTX2, MRPL19, SLC22A16, TSEN2, NOC4L, SVIL, ZNG1E, CD99L2, GMPR2, MEPCE, CDIP1, RECQL4, UBL7, PPP1R13B, METTL23, CACNA2D4, SNX17, ARID5A,
PIDD1, NLRX1, DNAJC21, MAP2K7, TOR4A, ATP2A3, CCDC12, COX7A2, EEFSEC, ARHGAP4, MRPS12, ZNF12, CMSS1, PIGC, MBD6, SNRPD1, SLC35B1, BCLAF3, CARD9, PARD6G, NME1, GABARAPL2, SLC8B1, LEMD2, MLX,
SMG9, EIF3F, GET4, POU2F1, USF2, IL18R1, CD33, RTL6, S100A6, NOAZFP, WDR73, CDC42BPB, PI4KA, RHOC, ATAD3B, RPS26, LYPLA2, PILRB, WASH6P, RPS12, NCLN, TLNRD1, HMG20B, RFTN1, DUSP4,
OTUD1, ECD, NLGN2, CEACAM21, FRMD8P1, SULT1A2, RASGRP4, ANXA11, AJUBA, ZNF407, SIVA1, MSH3, EHMT1, HNMT, RPS19BP1, NKIRAS2, ANKS1A, MFNG, DUSP12, SERTAD1, LEPR, KLHL7, SLC9A8, COQ8B, KCTD13,
PPP3CB, CXCR4, LYRM4, COX19, MRPS27, COX5B, SLC25A11, PNMA1, DAD1, ZNF655, BEX2, SLC2A6, TANGO2, TIMM22, MTHFSD, CENPT, DCTPP1, STMN3, PCSK7, KDM3B, PSME1, TIGD5, VPS13B, BRAF, BEX1,
WASH3P, LNX2, ZMYND19, PPP6R2, MRPS18A, CCDC28B, TACC3, ULK3, PPP2CB, TMEM129, PALB2, CNTNAP4, VKORC1, SNAP29, HIBCH, GPN2, GALNT10, CHPF2, CSTB, UQCRHL, CLK3, FAAP100, ATAD3C, RASAL3, HDAC7,
AK6, HIGD2A, LRRC14, PHB2, RGL1, DDIAS, PAF1, SLC12A9, GPAA1, RAB43, COMMD4, NAA10, ZNF639, LTO1, IL4I1, BMAL1, ELP6, TMEM126B, ZDHHC9, PCNT, TRANK1, YDJC, YARS2, GBP1, GGTLC2,
NFAM1, ATPAF2, MCEMP1, FBXO25, PLD6, PTGER4, ASB6, MANEAL, RSRC1, PLK4, ILKAP, AMBRA1, TSPAN31, IER3IP1, RAD51, ABHD17A, SUSD6, PNPLA2, ELOA, LIG4, FAM78A, EBP, PCCB, HMBS, DNAJC6,
EIF2B1, RRP9, JRK, WDSUB1, PTGES2, DOK1, ARHGEF18, PTGS1, FAM156B, GPR34, SMIM7, SMARCE1, ANKZF1, URB2, SLC17A9, INKA2, RABIF, CEP128, UQCR10, ZNF408, SLX1B, HPCAL1, NANS, SCFD1, ALCAM,
CHEK2, SPATA2, FERMT1, TMC6, TNK2, DUS3L, NFIX, FRMD8, MRPL17, DTWD2, CHCHD7, KLF4, TMEM11, DOCK3, NAIF1, ATP5MF, SCAMP4, SNX20, PGS1, EIF1AD, BBS5, RNASEK, TBL3, CACTIN, NR2F6,
RFX1, B3GNT8, CD14, GDAP1, RAD51D, NDUFS8, TBCB, TNFRSF1A, LYRM1, RCCD1, GOLM1, RPS25, NDUFAF4, HLCS, TAP2, LRFN4, CTC1, SCAP, WDR13, SDK1, SIGLEC6, L3MBTL2, ATRAID, DDX55, TMEM63A,
DNA2, WDTC1, POLR2J2, EOLA1, IFFO2, USPL1, IKBIP, GTPBP1, SACK1D, LSM5, KATNB1, MUC1, FUT4, FLAD1, RFX2, STARD9, ABHD16A, RPL28, ETFB, ZNG1F, RAB20, OTULINL, WBP2, SLC35C1, RPL34,
DNAAF5, PIGO, ARL8A, TOMM5, CDKN2A, SSR4, CCDC88C, CNTROB, CCDC136, GLMP, GFUS, EOLA2, SLC48A1, DBI, WWC2, NAA60, RPL37AP8, CPTP, MMP25, SIRT7, RELA, USE1, HOXA9, SULT1A4, GTF3A,
KIF13B, CTNNAL1, POLR2J3, RPS19, TSPO, GGTLC1, CES2, SH3RF3, ATF1, UQCRH, DHX37, RPLP2, CEP41, DCLRE1B, AMH, CLIP2, RARG, ZNF880, NDUFA11, SLC35B2, TPST2, AP5S1, APOBEC3B, PPP1R37, DLX2,
FUNDC1, IFITM3, PAM, OGG1, SLC4A8, PUF60, NEDD8, ALDH16A1, DRG2, SS18L1, NSUN5P2, SLC35H1, IGHMBP2, STAM, SLC9A1, TFEB, PIM2, RANBP10, TESC, TRIB2, TRERF1, GPD1L, PKN1, ALKBH6, PAK1,
SBF1, CDA, TDO2, ATG9A, GANC, MCU, AIF1, NRDE2, ZNF473, EMSY, FNTB, LACTB2, SLC52A1, APEX2, ARRDC1, NELFCD, LMBR1, FYCO1, PIAS3, PIH1D1, LAMTOR5, ZBTB45, SERF2, ZBTB9, USP25,
NDUFAF1, MRPS33, TEDC1, ARL2, GBP2, MSH5, SIL1, ACOX3, ISOC2, ZDHHC21, MAPKAPK5, SIPA1, ATAD3A, TFIP11, NRF1, TROAP, SLC37A1, ADAM15, RSRC2, PTOV1, NGDN, FBRS, CEP76, TTF2, FADS3,
ELOB, RDH14, MFSD8, PRDM2, UBQLN4, THOC6, COMMD9, HEXA, SLC25A22, APOBEC3H, WASHC1, ATG101, VMA12, PIN1, YJU2B, SUGT1, UQCR11, RPL27, RRBP1, TXNL4B, OAS1, STK11IP, PPP1R12C, LSS, UBE2S,
MAP3K14, CBX2, CPSF4, KIF18A, TCTN3, B3GALT6, NPRL3, GGT3P, PRAM1, PRRT4, WDR46, GPR132, KLHL6, PHACTR3, PTPN6, AATF, FOXO4, ZSCAN30, SEC13, CHST2, PKMYT1, RABEPK, ANKRD22, ERGIC1, EIF2B4,
RRP15, SMURF2, GGTLC3, RPAP2, RIPOR1, SDF2L1, DDX39A, RNASE2, CCHCR1, SULT1A1, TMEM147, ING1, DIABLO, NIP7, FMC1-LUC7L2, GPALPP1, CCDC127, MBD5, ANKLE1, UHRF2, TBCC, SMYD3, PODXL, UNC93B1, LSM2,
ZC3H7B, ERF, CPNE2, BAMBI, CSF3R, TPCN2, ARF5, MSRA, TFE3, ZNF692, POC1A, WASH4P, FMC1, ZCCHC24, RBM19, PCNX3, ABT1, IFT81, AKAP1, FAM162A, PLPPR2, NAXE, MRPL27, NDUFB4, GGT1,
SPPL2B, TAGAP, CDKL1, ATRIP, TK1, GPATCH2, QSOX2, UTP4, MEGF8, NCOA1, ISG20L2, FABP5P3, POLG, MS4A3, FASTKD4, ARMC5, CDKN2C, UBE2T, RBIS, NOL6, DGUOK, ZSWIM8, POLR1G, BRF1, SGK1,
FTSJ3, S100A4, MRPL13, DOK3, PDCL, CUL9, ADD3, XKR8, BRAT1, NAA80, AGTRAP, C1D, PODXL2, FOXRED2, LMTK3, RNF40, RGS14, PCED1A, SEPHS2, IFITM1, NSL1, EXOSC1, H2AC4, APOBEC3G, MPST,
HTATIP2, ZNF438, GLCE, ZNF316, MXD3, PPM1F, RENBP, FAM193A, GBP3, ZFYVE27, SPG7, CABLES2, PHC2, DGCR2, DDI2, TFB2M, SLC35A2, ACD, SRP14, YEATS4, CASP3, HPS6, CAPN15, PANX1, NFYC,
DENND3, RAP1GAP2, SPCS1, ZNF787, CERS5, KIF22, COX7A2P2, ACOT7, RPS15A, SLC39A3, PDCL3, RRS1, MIS18A, TUBG1, MAN2C1, GINS2, MYLIP, PINK1, MRPL10, ZNG1C, RCE1, PMPCA, CCDC15, SLX1A, TAF9B,
RPL35A, GDAP2, ACAD8, MPDU1, OSBPL3, POLR1H, SRGAP2, PLCB3, BCAT2, E2F8, TMEM222, PAN2, PELO, INPP5D, TUBGCP4, COG2, ANKRD49, SLC11A2, HSPBP1, CENPX, MADD, TRNT1, ARAF, STEAP3, TRAF2,
SCFD2, EMC2, WASH2P, EXOC2, PSMC3IP, EBPL, THEMIS2, HIGD2B, ABCA2, SNAP47, KIFC3, ESRRA, RMND1, SRSF6, FAM156A, FLOT1, POU2F2, CD300A, ATXN7L3, NRROS, IL4R, NDUFA12, TJAP1, RIOX1, CAMK1,
POLR2J, VPS13D, PDLIM7, MOGS, EML2, MPC1, RRP7A, RPA2, ELAVL1, CYB5R1, PWP2, TMSB10, ARFGAP2, ATP5PD, NVL, NOP2, UMPS, KLHL17, NUDT16L1, LTA4H, CHTF18, TBCA, WDR90, TNFRSF1B, MAP2K3,
SFT2D2, OLIG1, TMEM158, SEMA3G, ZSWIM4, GUK1, UNKL, TREX1, POP7, AGPAT2, PLEKHG4, POLD1, SYNE3, H2AC8, POLE4, MRPS28, TMEM250, HES6, NDUFAF3, DNAJC16, RNASEH2C, HGS, B4GALT3, PMVK, BDH1,
ZNF696, SNRPD2, ACACA, LRRC8A, PLIN4, SUN2, ZNF202, MRPL44, FUT8, SUN1, EPN1, HS1BP3, POLE2, PHF13, SRC, MANBA, PPIL1, MRPL57, ASPHD1, TEX30, DHX30, SORBS3, EXOC3, LYL1, GRK6,
APH1A, TP53RK, PCIF1, GADD45GIP1, MAGOHB, EPHB4, ST3GAL4, RIOX2, NCKAP5L, WDR45B, ZNG1B, ASPHD2, UNK, TMED1, INPP5K, AMER1, EEIG1, OSCAR, SCLY, DFFB, RPL36AL, POLR1E, APC2, TTC7A, COA7

Study: PMC8488223
